microRNA set: Transcriptional regulation of white adipocyte differentiation
Species: Homo sapiens
Database: miEAA, miRPathDB Reactome mature

microRNAs (12):
- hsa-miR-130a-3p
- hsa-miR-138-5p
- hsa-miR-139-5p
- hsa-miR-140-5p
- hsa-miR-22-3p
- hsa-miR-27a-3p
- hsa-miR-30c-5p
- hsa-miR-382-3p
- hsa-miR-4436a
- hsa-miR-5000-3p
- hsa-miR-574-3p
- hsa-miR-6757-5p
